# ABC-type D-methionine transporter activity

Organism: Escherichia coli K-12
Source: Gene Ontology annotations
Aspect: molecular function
Evidence codes: EXP inferred from experiment; IDA direct assay; IEA electronic annotation

Enables the transfer of a solute or solutes from one side of a membrane to the other according to the reaction: ATP + H2O + D-methionine(out/in) = ADP + phosphate + D-methionine(in/out).

Genes annotated directly (2):
- metN (L-methionine/D-methionine ABC transporter ATP binding subunit): enables, EXP PMID:12169620; EXP PMID:12218041; EXP PMID:12819857; IDA PMID:18621668; 1 more
- metI (L-methionine/D-methionine ABC transporter membrane subunit): enables, EXP PMID:12169620

Identifier: GO:0033232
Parent terms: is a ABC-type amino acid transporter activity; is a ATPase-coupled carboxylic acid transmembrane transporter activity; is a D-amino acid transmembrane transporter activity; is a methionine transmembrane transporter activity
